Organism: Danio rerio
Source: Gene Ontology annotations
Aspect: cellular component
Evidence codes: IEA electronic annotation

Genes annotated directly: located in, IEA (15):
ap1m1, ap1m3, ap3b1a, ap3b2, atp6ap2, atp6v0a1b, atp6v0b, atp6v0ca, atp6v1h, dbnlb, necap2, reep6, si:ch211-132f19.7, si:dkey-206f10.1, zgc:101744

Further genes annotated to more specific terms (14):
aftpha, ap1g2, ap1s3a, ap2a1, ap2m1a, ap2m1b, cltb, cltca, cltcb, cltcl1, epn1a, epn3b, slc18a3a, slc18a3b

GO term: clathrin-coated vesicle membrane
The lipid bilayer surrounding a clathrin-coated vesicle.
Identifier: GO:0030665
Parent terms: is a coated vesicle membrane; part of clathrin-coated vesicle
Child terms with annotated genes: trans-Golgi network transport vesicle membrane (10); clathrin vesicle coat (16); clathrin-coated endocytic vesicle membrane (5)
